# Severe SARS-CoV-2 infection

Organism: Homo sapiens
Source: Human Phenotype Ontology gene annotations

Unusually severe clinical course of SARS-CoV-2 infection, manifested clinically by features such as dyspnea and hypoxia with diffuse bilateral ground-glass opacities of the lungs on computed tomographic scan with progressive respiratory insufficiency necessitating oxygen supplementation or mechanical ventilation.

Genes with this phenotype in their diseases (1):
- TLR7 (toll like receptor 7): immunodeficiency 74, COVID-19-related, X-linked (OMIM:301051, 4/4)

Identifier: HP:0033141
Synonyms: Disseminated COVID-19; Invasive COVID-19; Severe COVID-19
Parent terms: is a Severe viral infection; is a Unusual viral infection
